carbohydrate phosphorylation
Caenorhabditis elegans, Gene Ontology annotations

The process of introducing a phosphate group into a carbohydrate, any organic compound based on the general formula Cx(H2O)y.

Identifier: GO:0046835
Parent terms: is a carbohydrate metabolic process; is a phosphorylation
Aspect: biological process
Evidence codes: IEA electronic annotation

Genes annotated directly (2):
- F07A11.5 (Ribokinase): involved in, IEA
- tag-96 (GHMP kinase C-terminal domain-containing protein;Galactokinase): involved in, IEA
